post-transcriptional gene silencing
Homo sapiens, Harmonizome dataset GO Biological Process Annotations 2025

Link: http://amigo.geneontology.org/amigo/term/GO:0016441
Set type: biological process
Association: gene-biological process associations from curated gene annotations
Measurement: association by literature curation

Genes (23):
AGO1 AGO2 AGO3 AGO4 CELF1 COLEC12 DICER1 ELOB ELOC ENDOU GIGYF2 HELZ HELZ2 MOV10 MOV10L1 NCBP1 NCBP2 NCBP3 PUM1 SND1 TARBP2 TSNAX ZSWIM8
